# HDX (highly divergent homeobox)

Organism: Homo sapiens
Source: ChEA3 tissue library, brain
Content: genes co-expressed with the factor in samples of this tissue

Co-expressed genes (300):
ACTG1P22, USP9YP13, UBE2Q2P4Y, UBE2Q2P5Y, NOP56P2, DCHS2, UBE2Q2P10, RPL17P40, RP11-416A17.1, ETNK1, ATRX, FAM27D1, FASTKD1, NFIA, BAZ2B, SORBS2, CDKAL1, PGAP1, FAM171B, ZNF737, DPYSL2, AP002962.1, CSNK1A1, HBP1, NXNL1,
CLEC5A, WNK3, HTN1, RB1CC1, MMP16, LDHAL6CP, ZNF638, TCF4, TFPI, PTEN, ARB2A, SHC4, RPS4XP5, ADAM28, RP11-153M7.3, SNRPGP10, RIMKLB, EIF4EBP1P1, LL0XNC01-240C2.1, TECRL, CBLL2, CHD9, EPPIN, SKIL, RDH16,
EIF4E, POTEC, ASTN2, NBEAP1, BCL11A, LCLAT1, CALM2, MAP1B, SPATA6L, SLC7A13, EYS, CFTR, RP3-399J4.4, NUP43, LINC02898, RPAP2, TMEM33, TMEM270, STMN1, PABPC1P11, CTD-2554C21.2, CHP1, TIGD1, OPHN1, UGT2A1,
CYSLTR1, SDCBP, KBTBD3, TEX35, ATP5F1AP10, NYAP2, MIPOL1, SSX2, BZW1, YPEL5P2, SOD2, CRB1, PARP15, HTN3, DELEC1, C1orf141, IFNW1, DYNAP, TPH2, RP11-749H20.3, RP11-1070B7.3, CFAP69, IQCF3, ASB3, CYP2C18,
CEP170, ACSM2A, SLC5A1, GPR63, ZNF569, CSMD3, ZNF286A, SLC35F1, KIF18A, PTPN20, LRIG2, LDHB, TCAF2, PATL2, CPN2, CD180, CCAR1, LRRC49, NXNL2, PAPOLA, ANKRD26P2, NFIB, ZC3H11D, REXO1L1P, ZNF543,
C1orf87, KDM5A, MAP3K1, RP11-460G11.2, SLC22A25, UGT2B7, INSL6, SRSF6, REV3L, PTPRG, UBA6, TMEM182, MRPL42, ZNF518B, TRAPPC3L, UBE2W, HTRA4, RP11-203I2.2, IYD, SRGAP2C, KCNE1, ELOCP21, ARHGAP15, HNRNPA1P24, RP1-76C18.1,
C6orf62, ST18, AL023806.1, LINC00680, CR2, ZNF292, IGFL4, TMX3, EFCAB3, ALG10B, CNOT2, AC008072.1, PHKB, CDK15, SLC25A12, THUMPD1, MORC4, ZNF765, RP11-500M8.7, H2BW2, ALPK1, SNX14, LYG2, KLF8, ITGB8,
STON2, HYCC1, FGD4, PON3, ENPP7P8, ASB4, SEPTIN7, PCMTD1, TMEM41B, ORC4, FRK, JAKMIP2, RP11-111F5.2, FNIP1, PPP1CB, WDR35, DLD, RSPRY1, TMC3, TSC22D2, SYN3, GIP, CCDC169, WDPCP, ANKRD28,
GADL1, KIR3DX1, TMEM212, IBTK, SLC30A2, UGGT2, AKR1B15, GLCCI1, UGT1A7, THOC2, HCFC2, ZNF284, FCRL5, GAPDHP22, KANSL1L, TASOR, ATP10B, PCMTD2, WSB1, ADH4, BCL2, NREP, JMJD1C, DAAM1, APOL4,
MTPAP, AC131263.1, AC010240.2, CAMK2D, ARID2, TBL1XR1, C4BPB, RP11-72M10.7, LLNLF-187D8.1, TUBA1A, MRGPRX2, ARID4A, WTAP, NDUFB8P1, SOX6, SNX13, OPRM1, MCOLN3, RPL5P4, SNTG1, ANKRD10, FAM241A, SLFN12L, SRGAP2B, FSIP2,
RP11-822E23.3, DCX, AKAP13, PTRH2, B3GALT1, KLHL28, CAPS2, PDS5B, PRDM14, TOGARAM2, XRRA1, PSMA2, UBA3, GTSF1, TAS2R43, KANSL1, SOX4, MORF4L1, AASS, NAIP, RP11-673D15.8, SULT1C5P, PCDHA4, FAM110B, WFDC11,
ABCC9, ZSCAN30, PUS7L, ZNF780A, RP11-526A4.1, ZNF799, ZNF471, IGDCC4, XX-CR54.1, AIMP2, RP11-157L3.11, KCNE4, SYT14, CLEC4E, CCDC82, TMC2, ANKLE1, FAR1, ARL6IP1, TCP11, SRFBP1, HYAL4, RP11-568K15.1, ZBED6, BICD1
